# long-term memory

Organism: Bos taurus
Source: Gene Ontology annotations
Aspect: biological process
Evidence codes: IBA biological aspect of ancestor; IEA electronic annotation; ISS sequence or structural similarity

The memory process that deals with the storage, retrieval and modification of information a long time (typically weeks, months or years) after receiving that information. This type of memory is typically dependent on gene transcription regulated by second messenger activation.

Genes annotated directly (1):
- CAMK2N1 (calcium/calmodulin dependent protein kinase II inhibitor 1): involved in, ISS; IEA

Genes annotated directly: involved in, IEA (7):
APOE, CALB1, CAMK4, LDLR, NPAS4, RELN, SHANK1

Genes annotated directly: involved in, IBA (4):
EGR1, LRRN4, NRROS, RGS14

Identifier: GO:0007616
Parent terms: is a memory
